# positive regulation of release of sequestered calcium ion into cytosol

Organism: Xenopus laevis
Source: Gene Ontology annotations
Aspect: biological process
Evidence codes: ISS sequence or structural similarity

Any process that activates or increases the frequency, rate or extent of the release into the cytosolic compartment of calcium ions sequestered in the endoplasmic reticulum or mitochondria.

Genes annotated directly (2):
- aplnr.S (apelin receptor S homeolog): acts upstream of or within, ISS
- aplnr.L (apelin receptor L homeolog): acts upstream of or within, ISS

Identifier: GO:0051281
Synonyms: positive regulation of cytosolic release of sequestered calcium ion (Ca2+); positive regulation of cytosolic release of stored calcium ion (Ca2+); positive regulation of release of stored calcium ion (Ca2+) into cytosol; up regulation of release of sequestered calcium ion into cytosol; up-regulation of release of sequestered calcium ion into cytosol; upregulation of release of sequestered calcium ion into cytosol
Parent terms: is a regulation of release of sequestered calcium ion into cytosol; is a positive regulation of calcium ion transmembrane transport
Regulates: positively regulates release of sequestered calcium ion into cytosol
